# ROPN1L

Organism: Homo sapiens
Source: miEAA, miRTarBase mature

microRNAs (5):
hsa-miR-192-5p hsa-miR-128-3p hsa-miR-148b-3p hsa-miR-215-5p hsa-miR-181a-5p
